# regulation of postsynapse assembly

Organism: Macaca mulatta
Source: Gene Ontology annotations
Aspect: biological process
Evidence codes: IBA biological aspect of ancestor; IEA electronic annotation

Any process that modulates the frequency, rate or extent of postsynapse assembly, the aggregation, arrangement and bonding together of a set of components to form a postsynapse.

Genes annotated directly (3):
- CPEB3 (cytoplasmic polyadenylation element binding protein 3): involved in, IBA
- ARHGAP33 (Rho GTPase activating protein 33): involved in, IBA
- ARHGAP32 (Rho GTPase activating protein 32): involved in, IBA

Genes annotated directly: involved in, IEA (24):
- ARHGEF15 (Rho guanine nucleotide exchange factor 15)
- ASIC1 (acid sensing ion channel subunit 1)
- CARMIL3 (capping protein regulator and myosin 1 linker 3)
- CRMP1 (collapsin response mediator protein 1)
- CYFIP2 (cytoplasmic FMR1 interacting protein 2)
- DCX (doublecortin)
- DOCK10 (dedicator of cytokinesis 10)
- HTR4 (5-hydroxytryptamine receptor 4)
- LRP4 (LDL receptor related protein 4)
- MAP1B (microtubule associated protein 1B)
- MARK1 (microtubule affinity regulating kinase 1)
- NAE1 (NEDD8 activating enzyme E1 subunit 1)
- NECTIN3 (nectin cell adhesion molecule 3)
- NEURL1 (neuralized E3 ubiquitin protein ligase 1)
- PPP1R9B (protein phosphatase 1 regulatory subunit 9B)
- RAC1 (Rac family small GTPase 1)
- RAC3 (Rac family small GTPase 3)
- RHOG (ras homolog family member G)
- RTN4 (reticulon 4)
- RTN4R (reticulon 4 receptor)
- S1PR2 (sphingosine-1-phosphate receptor 2)
- SEMA4C (semaphorin 4C)
- UBE3B (ubiquitin protein ligase E3B)
- ZDHHC8 (zinc finger DHHC-type palmitoyltransferase 8)

Identifier: GO:0150052
Parent terms: is a regulation of synapse assembly; is a regulation of postsynapse organization
Regulates: regulates postsynapse assembly
